PGR (progesterone receptor)
Homo sapiens, ChEA3 tissue library, fibroblast

Content: genes co-expressed with the factor in samples of this tissue

Co-expressed genes (300):
SDHCP1 MLN AC006328.1 AC012005.2 PWWP2AP1 IGBP1P5 RPL21P121 AC004383.3 RPL7AP65 DEFB122 RP11-841C19.1 AC104698.2 RPS26P30 GUSBP6 USP17L4 CTD-2515C13.1 NANOGNBP3 ATP6V1G1P3 CTB-20D2.1 COX7BP1 CHCHD2P11 AF186192.5 HMGN2P13 RPL23AP34 DGKZP1
UPK3BP1 RP11-81B10.2 NAT8 TMOD4 PTTG2 RAC1P3 USP17L7 COL6A5 SLC6A1 E2F3P1 GUSBP9 FAM90A24 RP11-294C11.1 TSPY3 PRR20C DSCR4 LCN6 HM190170.1 CCDC187 RP11-126O22.4 ENTR1P1 GIMAP5 MS4A8 CLDN17 TRPC7
OR4A43P GOLGA8CP OR5M8 MYO5BP2 CXCR2P1 AC007115.3 RP4-555N2.4 CD8B OR4K1 NKX6-3 IGHV1OR15-3 OR2M5 AC012075.1 ANHX SALL4P2 RP11-321E2.8 CLDN25 STATH RNASE9 MAGEA7P OR1G1 MROH2A FNDC3CP RP1-272E8.2 OR11H4
CTC-344H19.6 RP11-810K23.10 RP11-91K8.4 IL22RA2 SCB-64M4.1 CBLN4 VN1R96P AP001425.14 USP17L18 SLITRK2 ANKRD26P2 UGT2B25P OR4A46P EIF2AP4 RP11-638L3.2 GSTA7P RP11-59E19.3 RAC1P8 RP11-60C6.3 TARS2P1 KRTAP10-5 FAM90A6P WBP1LP1 RP3-492P14.2 RP11-81M19.1
OR52E6 C7orf33 PRSS58 OR4D11 AC092646.1 ZNF285CP CH507-236L23.4 CTD-2343P13.1 CDH23 RP11-61D1.3 RP13-977E11.1 RP11-589F4.2 OR4C9P BECN1P2 TRIM43CP RP11-500M10.1 RP11-127H13.1 IGHV3-57 OR10T2 CT45A2 MAGEB16 UGT2A3 RP11-983G14.5 OR7E25P CCDC166
SPPL2C OR4A18P GTF2IP3 NIPA2P1 CYP11B2 CSHL1 OR1X5P FAM90A14 RP11-983G14.2 RP11-368M16.10 RP11-775A1.2 AGGF1P4 CEACAM18 RP11-404F10.6 DBX2 AC062016.3 CTD-2564P9.3 RP11-554D14.1 IGKV1-37 IGHV3-42 OR13C8 IFNWP18 RP11-813N20.2 MTND2P11 OR4C14P
DUX4L16 AC016907.2 AC079776.6 GLYATL3 IGHEP1 VN1R9P SPATA31D2P OR6C74 OR2Y1 FAM90A5 OR5L2 AC016908.1 OR4V1P TSPY10 ICE2P2 GCSHP1 AC006022.4 MTCYBP20 OR4D7P OR7E8P RP11-90K18.1 RP11-266I3.9 KRTAP12-2 DUX4L20 DUX4L22
DUX4L23 DUX4L24 KRTAP4-6 OR6B2 RP11-646J21.7 OR4G1P REXO1L12P DUX4L25 LRIT2 RP11-382F24.1 MGAT2P2 CRYAA AC079355.1 RP11-402P6.15 OR9A1P SSU72L2 SLC9B1P2 MTND4P34 GUCA2B GHC-602D8.2 OR9L1P CICP18 SCGB1D1 TACC1P1 RP11-68L18.2
CALCA TNP2 RP11-659P15.2 THAP12P5 OR2M4 SLC38A8 NXNP1 NMNAT1P2 VN1R5 PGBP DUX4L35 SERTM2 EXOGP1 RP11-536C10.20 RP11-810K23.6 RP11-314A15.2 RP11-1360M22.2 TCP10L3 FGF3 PTCD2P2 TRIM49D2 AC098826.5 RP11-710E1.1 AC069513.1 NLRP13
PPP1R26P4 ZDHHC20P4 OR52M2P MAGEA11 VMO1 AC103564.6 TGM7 CENPUP1 UGT2B26P AGGF1P5 BSNDP4 SIGLEC28P AC073135.8 CICP6 SFTPA1 EIF4BP4 SPACA1 CERS3 RESP18 CCDC63 CLEC19A GOLGA6B RP13-266I11.1 PPP1R14BP5 LRIT1
MRGPRX4 FAM47B SERPINA4 MICE FOXD4L4 APOBEC1 CH507-210P18.3 SLC2A3P2 GPR6 SPEM2 CTD-2557P19.4 SLC22A24 DRD5P2 ZNF209P POM121L8P KRABD5P1 RP11-342M3.2 PHB1P17 GGT3P TUBA3GP SIGLEC27P FAM90A27P SLC22A8 ZNF831 PVALEF
DCLK3 MNDA KCNK4 WNT1 USP17L23 VN1R3 REG1B OR4A6P RP11-216M21.4 RP11-119H12.3 RP11-603B13.1 LIPF TRIML1 GUCY1A1 MTND5P27 TAS2R62P RP4-614C10.3 ACTRT1 AL050303.11 OR7E121P RP11-335L23.2 SLC17A3 OSBPL9P4 IRF8 AC111200.7
